Organism: Homo sapiens
Source: Enrichr library HMDB Metabolites
Set type: enzymes and proteins linked to a metabolite
Resource: http://www.hmdb.ca/downloads

Genes (22):
HSD17B8, UGT1A10, UGT1A7, HSD17B1, UGT1A6, UGT2B28, ESR1, UGT2B10, UGT2B17, HSD17B7, UGT1A5, UGT2A1, UGT2B4, UGT1A3, HSD17B2, UGT1A4, UGT1A1, UGT2A3, UGT2B11, UGT2B15, UGT1A8, UGT1A9

Gene set: Estriol (HMDB00153)
